Organism: Homo sapiens
Source: ChEA3, GTEx co-expression library
Content: the 300 genes whose expression follows the factor's most closely across GTEx samples

Co-expressed genes (300):
CSNK1G1, SMARCA4, RCC2, KDM2B, CNOT1, ZNF675, CDCA4, EZH2, RFWD3, INCENP, PTBP3, TET3, AFTPH, CRYBG1, SGPP2, ZDHHC5, IPPK, ZDHHC13, PHLDB3, PABPC1, MAPK13, MAPK6, PLAGL2, CDK12, TDP1,
CHD8, RMI2, FBXW9, CEP72, ELL3, ARF6, TMEM154, TYSND1, CDCP1, SACK1H, CCDC137, THOC3, REEP4, OVOL1, CERS3, EVPL, IQANK1, SPAG1, TTLL12, INTS7, KHSRP, CCDC120, UTP18, KLF5, LRBA,
SPPL3, TMEM254, PRR14L, NSD1, MREG, EYA3, ABTB3, TOP6BL, ADSS2, NLRP2, GPR87, NELFA, SMG7, PKP3, C6orf132, TRERF1, ZNF57, MCM4, LYPD3, SQLE, LAD1, RALGPS2, SUDS3, MAL2, SACK1F,
CNOT6, FBXO46, ZNF398, RAB38, RAB25, PGLYRP3, KDM2A, STRBP, RHOQ, GRHL1, HMGCR, SACK1B, USP7, TRIM29, CSTF2, GRHL3, CDS1, LIG1, GJB5, DAPP1, SACK1C, SMPD2, MARK2, CAPNS2, NIPAL1,
TM9SF4, HES2, HOOK1, ZNF296, ZNF750, GINS1, RAB11A, CLCA2, NUP50, RNF40, TMEM79, NECTIN1, PTTG1, FXYD1, VAV3, ARFGEF1, RAPGEFL1, DTX2, OTUB2, ZNF430, PTK6, GID8, NECTIN4, FAM135A, TACSTD2,
RHOV, CRYBG2, TOPBP1, XPO5, KDM5A, SERPINB5, ESRP1, SMARCC1, SCEL, SPTBN2, SDR42E1, PROM2, EPHA1, YWHAZ, ZBTB5, KRT5, BNIPL, ALDH3B2, IGSF3, CWH43, PLEKHN1, DGKA, CARD14, RACGAP1, MTA2,
GNA15, RBBP8, STK24, N4BP3, ESPL1, GRHL2, SH2D3A, JUP, DSC3, BMAL2, GTF3C4, KLK11, CUL9, GLTP, DLK2, RCOR1, SLC35F2, LINC00958, IRF6, IL36R, SULT2B1, NCOA6, LTB4R2, PGAP2, SFN,
NCCRP1, RAE1, PALB2, DR1, RHNO1, RNF225, ZFP64, FANCI, LY6D, TP63, MTMR1, MMS22L, SRD5A1, EPHX3, RAB27B, SOX15, TONSL, DCTN5, MAGI2-AS3, BICD2, CDC42BPG, MICAL2, PLK4, GEMIN4, TROAP,
SDC1, RORA-AS1, TUT7, TMEM40, INAVA, GATAD2A, AMMECR1, JARID2, EDAR, ZNF212, SLBP, ARL4A, EIF6, NMU, PERP, AQP3, SGPL1, TFAP2C, FANCD2, CDK7, MGST3, IL20RB, FANCA, DHX8, PGM2,
PRRC2C, MAB21L3, EP300, ZNF574, ESRP2, SLC7A1, IVL, MPZL3, CCDC138, MINK1, GPC2, USP6NL, CEP76, BRIP1, RELCH, SPINT1, CFAP20DC, TFAP2A, ANKRD13A, ZNF358, ZBTB33, SRPK1, PPL, CEP250, ARHGEF5,
TTC22, ZMYND19, LPAR5, STK35, VAMP5, SACK1G, RARG, KDF1, OVOL1-AS1, LINC01343, RHBDL2, PKP1, SH3BP1, GSDMC, GM2A, TMPRSS11F, SLC27A4, DSG1-AS1, ETV3, KLK8, NFRKB, DSP, RNF19B, TMEM230, CSNK2A2,
SOWAHC, ZBED4, BRD1, SGCB, VEGFB, XKR6, ZNF185, GPBP1L1, ZNF544, PARD6G, TTK, VPS4B, TPRXL, ARMCX1, GNAI3, TP73, RCC1, PASK, ZNF440, CORO2A, ARID2, DCST1, FUNDC2, TMEM126B, ZBTB7C

Transcription factor: TCF20 (transcription factor 20)
